# epoxygenase P450 pathway

Organism: Bos taurus
Source: Gene Ontology annotations
Aspect: biological process
Evidence codes: IBA biological aspect of ancestor

The chemical reactions and pathways by which arachidonic acid is converted to other compounds including epoxyeicosatrienoic acids and dihydroxyeicosatrienoic acids.

Genes annotated directly: involved in, IBA (10):
CYP2C281 CYP2E1 CYP2F1 E1B8U6 CYP2C87 CYP2B39 CYP2C23 CYP2C282 CYP2B6 CYP2C88

Identifier: GO:0019373
Parent terms: is a arachidonate metabolic process
